clathrin-sculpted vesicle
Macaca mulatta, Gene Ontology annotations

A clathrin-sculpted lipid bilayer membrane-enclosed vesicle after clathrin release.

Identifier: GO:0060198
Synonyms: clathrin sculpted vesicle
Parent terms: is a clathrin-coated vesicle
Aspect: cellular component
Evidence codes: IEA electronic annotation

Genes annotated directly (2):
- PI4K2A (phosphatidylinositol 4-kinase type 2 alpha): is active in, IEA
- SLC30A3 (solute carrier family 30 member 3): is active in, IEA
